Disease: Cystinuria
Species: Homo sapiens
Database: DisGeNET, all sources
UMLS: C0010691
Class: Disease or Syndrome

Score 0.3 or more (2):
SLC3A1 SLC7A9

Score 0.1 to 0.3 (3):
- PREPL (prolyl endopeptidase like)
- PPM1B (protein phosphatase, Mg2+/Mn2+ dependent 1B)
- CAMKMT (calmodulin-lysine N-methyltransferase)

Score below 0.1, mostly text-mined (17):
SLC7A7 SLC7A10 AGXT HLCS PAH PBX1 RPL3 CCL21 SLC1A5 SLC3A2 HNF1A DDX39B TRIP4 DDX39A CYCS KAT8 SLC7A13
